# PMC9246109-pbio.3001682.s004.xlsx-deseq TypeRvsE5 dn-Ensembl Gene ID

Organism: Homo sapiens
Source: Enrichr library Rummagene signatures
Set type: gene sets mined from supplementary tables of open-access papers
Resource: https://rummagene.com/

Labelled down (1892):
TIAL1, FNTB, RPL37, UQCRHL, OPN1MW, GOLPH3, AKR7A2, SERPINB8, ENOX2, KLK15, TMC4, AQP6, EIF2S3, ETV2, RPS13, TEN1, R3HDML, FAM227B, CBX4, CA11, TMEM101, HS3ST3B1, AXIN1, CA5B, ACOT13,
OR10H5, SOCS7, FDXACB1, KRTAP10-1, EEF2KMT, PSG7, RC3H2, TYROBP, RPS18, FOXS1, ANAPC10, JAM2, APOL1, JUND, VSX1, H2AC20, NANOG, IL10RB, HMGCS1, PAQR7, GTF2IRD2, TMPRSS4, WDR86, SEPTIN3, NME7,
ELF2, CLDN22, MRPL40, RPS17, ZNF579, NANOGP1, NLK, RPS27A, SLC35G5, H3C14, ZNF334, SEC61B, IL9R, RSPH9, SNAP29, GPR173, ZNF575, GGT3P, CYP2J2, KIF27, RPP21, BOLA3, MFAP4, MALSU1, STKLD1,
AMY2B, CT47A12, PNMA6F, SVIP, PTTG1, ATP5MF, SSX8P, ERFL, LEPR, FMO5, FATE1, IFT74, DDX1, P2RY4, SACK1C, FNTA, INIP, PTGIR, CREB3, UBE2E1, ACAP1, KLK9, NEUROD2, RNF145, SBK2,
LTB4R2, CD79A, MRPL41, ATPSCKMT, EMP2, CFAP53, POLR2J2, EEF1A2, KCNE5, CKLF, SSX6P, RNF152, MGAT4B, CELA3B, AKR7L, NUDT11, FPGT-TNNI3K, SAP25, NKX3-2, RPL23, CLDN5, NRGN, NQO2, TMEM238, DENND6B,
GGN, SYCE3, ABRACL, CAMLG, TSC22D3, H4C2, BMP8B, KRT84, PRDM13, TMEM186, NCOA7, KDELR3, MSMB, UBALD2, BRICD5, RBM45, OTUD7A, IKZF3, TCEAL3, PPP1R2P1, PPP1R42, FXYD1, CT47A1, CFAP47, REX1BD,
GNG5B, COCH, TNFRSF1B, CCDC61, UQCRFS1P1, RPP40, ANKAR, GRIA3, RPL35A, TSTD1, ZCCHC9, COX6B1, ATOX1, PCDH11Y, SSB, PGP, RABIF, UQCRQ, EDARADD, PRPS1L1, PCSK1N, SSX7, TGM6, LRRC37A3, PTCHD1,
DUT, HSPE1, BCS1L, STK16, KLK1, PARVB, IFITM2, NUDT10, FOXO6, MMP11, IGFBP2, B3GNT8, FXYD7, UQCC6, ABHD12B, ODAD1, WASHC3, MZT2A, CST3, NDUFS5, DNAJC25-GNG10, ZNF90, PIGP, RANGRF, TYMP,
PNMA8B, FAM86B1, PLAC8, RPE, CWF19L2, CIAO2B, TMEM140, PET100, FAM246C, APOH, NDN, ZNF143, CDH4, CFDP1, PPP2R5D, CACNA1A, KANSL1L, SLC25A35, CLDND2, H4C14, COX20, ICA1L, SHANK3, PIGH, APOA2,
SP100, TMA7B, CEBPB, CEACAM21, EIF3F, EVX2, PEA15, SYP, FAU, TTLL8, ARX, MATCAP2, EMID1, H2AC4, MIMS2, RPL38, IGFLR1, HAGH, EMC9, FUT2, SSTR4, APOC1, TNNI3K, SNRPD1, MRPL11,
RPS15, TAF10, CHST7, CSNK2A1, IQCK, PPP3CA, SLC27A5, COPG2, OSM, MIS18A, SARS1, EPHX1, SNRPGP15, CGB8, ASMT, NXNL1, CENPW, NKX2-2, CCDC194, CDH22, IL17D, GFRA4, SMIM26, RTL8C, CDK8,
NT5C3A, NRIP1, CHRNB3, RASGRP2, L1CAM, NR1I3, TTC36, CYP20A1, IRF2BP1, NOTUM, MZT2B, SYCN, RRAGC, CLEC2D, APOBEC3B, CHODL, NRTN, SIGLEC16, ALPG, ZNF688, RTL6, NXPH4, SNX32, RTN2, CISD3,
ZBTB18, ACTC1, H2BC18, HELZ2, DCAF12L1, PEX11G, PPP3CB, H2AC12, MICOS10, SULT1A1, CXCL14, DNALI1, H4C11, CFAP95, SSH2, SLC16A9, LSP1, SH3BP1, DNLZ, TP53TG5, DGUOK, LARP6, H2BC5, FASTKD5, RPL8,
GALR3, ZXDB, TMEM167B, KLHL34, STYX, SMYD2, PABPC1L, GGT2P, CSNK2B, MYPOP, LYPD4, MIOX, CT47A6, CIDEC, PSG1, CATIP, KHDC1L, RCOR2, SRI, SMIM45, SPATA1, GAPDHS, CALM2, RABL2A, OR10H2,
F8A3, ACSS1, ZNF728, IFITM3, UBL5, PRRG2, ATP5MG, MB, SWI5, RGS10, H1-10, FSD1, TMEM59L, PLP1, CYP2F1, UBXN8, PTTG2, BICRAL, PTGIS, SYT15B, RPS24, APOBEC3G, ZC3H8, BDH2, PPIL3,
ZNF732, MORC4, OPN1LW, SH3BGRL, SPAG1, CT47A9, HS6ST2, ABHD17A, ABHD16B, ZNG1E, ALG5, OOEP, GNG10, NGDN, IGLL1, CT47A8, CLEC18A, RPL26, CT47A7, SSX2B, ZNF653, PCDH11X, GXYLT2, PLCG1, CIDEB,
GGT5, LGALS2, OPN1MW2, GFY, HOXB13, KRTAP12-3, CCDC200, H4C13, GTF2F2, ALPP, SLA2, GTF2H2C_2, CNIH4, RPS28, HAS2, PDZD4, TMPRSS5, RAB22A, CHST5, SNPH, DNAJB7, SLC25A5, CCDC188, IGSF1, FOXA3,
LILRA2, ADAMTS10, F8A1, RNF215, CNN1, KDM1B, TOMM5, EML5, TMEM258, RAC3, TTLL1, CLEC18C, CSF2RB, CYP2F2P, NDST2, FXYD4, ODAD3, RPLP2, SYT15, CCL23, SARAF, CDA, UST, PXYLP1, TEKTIP1,
PDSS1, GABPA, RAB4B, KALRN, TMPRSS6, RPS27, H4C3, ADAMTS4, HCAR1, LGALS4, SRMS, DRC2, TCTA, CGB1, H4C16, NBDY, HNRNPA1L2, CHURC1, ZDHHC4, RABL2B, ASAH2, NDUFB6, ATCAY, KRTAP10-6, AMELY,
MT1X, SSTR2, SKOR2, MFAP5, DEFB123, KLK8, SSBP2, POU5F1B, PRMT8, FABP5, SEC14L5, SEC61G, SERF1B, UNC50, TUBA3D, SAR1B, KAT8, GJB1, DYNLT1, MTX1, SIGLEC24P, MAP1LC3B, MYH7B, PHOX2A, SEPTIN5,
BRSK1, GNG5, MGST2, JKAMP, ZNF708, SDHAF4, ERLEC1, CTAG1B, DACT3, ITGB2, SLC35B1, POLR2C, SSX4B, COPS9, TREH, VGF, CAMK1, CHCHD7, ZFAND2B, SCUBE1, CTU1, AVP, DHFR2, AKAP17A, TMSB4X,
ENTPD5, ADAM33, AMY1B, FTH1P19, CEP295NL, CT47A3, KLHDC7B, GAB3, LILRA3, GNG14, MAMLD1, SRGAP2, ABHD1, FAM47DP, YPEL4, MS4A4E, SLC16A8, ZSWIM9, PAPOLA, TGIF2LX, NTSR1, NIPSNAP3A, COX7A1, TBX2, KCNMB4,
ZFAND3, GAS2, POLR2F, CARD19, VPREB3, SRPX2, PEX5, PAQR5, REP15, GPLD1, FNDC3A, CRYZL1, CSTB, RAB3GAP2, APOC2, MRPL16, GNAZ, ZCRB1, RIPK1, H2AC7, LIX1L, SMG9, TCEA2, SMDT1, PPP1R2B,
KRTAP10-12, PSMB4, PPP1R2, RAB23, TTC16, GPR119, COX5A, PKD2L2, SEC11C, WAS, MRPL17, AIP, FBXO48, PITPNC1, CCN5, LILRA1, KCNH6, GCM1, NKAIN3, DAB1, LXN, INSIG2, C1QTNF9B, ZNF830, AMELX,
RPL36A, PANK2, MS4A4A, COX17, NAGS, DTWD2, MIXL1, TGIF2LY, RPS25, AKT3, TAGAP, PODN, RPL39, MRPL54, ZNF597, FMR1, NDUFAF2, CHST11, GNG13, FBXL19, FOXC2, SMIM10, JAGN1, MN1, PIGM,
ANKRD16, ALPI, MRPL33, METRN, FAM110D, NDUFA13, RIPPLY1, SIGLEC15, UQCC2, ATP5MK, ZXDA, ACRBP, TMEM141, CDK19, KRTAP10-8, SLC1A6, HMX3, FUNDC2, COA6, LSM14B, TOMM20L, REPS2, CGB3, RPL27, GHITM,
TMEM216, MTCP1, SNRPF, RBFA, DALRD3, GTF2H2, MIF, POLR2K, SPNS3, SLC35G3, YOD1, MRPS21, RASGEF1B, SET, RBMX2, TRAPPC2, KBTBD8, SGSM1, OR1I1, RDH5, KTI12, MACROD2, DMAC1, LHFPL7, VSTM2L,
YIPF7, AK5, KLF15, GAN, LRRC3, EGR1, ARHGAP40, SSX1, ZNG1B, MRPS24, ERBB2, DIO3, SSX9P, ARHGAP4, PARD6G, SRP19, KLK6, MECOM, SETSIP, CEP112, RASL10A, PIP4K2A, BHLHE23, COX7A2, LAMTOR2,
RPS16, NIPSNAP3B, PRR36, HNRNPA1, TM4SF5, OLIG2, DMRTC1, ASIP, ETV4, ZNF354C, GABRP, PAGR1, SOX2, H3C13, RPL37AP8, OR7C1, COX14, UBE2V2, SCO2, MYL6B, ACP7, KLF2, FANK1, ELFN2, NPTXR,
SRRD, NR0B1, SPATA17, DHFR, LGALS7, ITLN1, COL15A1, ARHGAP6, TFF1, SOD1, PHYHD1, MRPL32, OLFM2, PRR22, PSG3, ZC3H11B, MRPS27, RPS21, DPH6, PAX1, ATP1A3, ZNF716, STMP1, CFAP57, ZNF490,
KIF4A, SENP3, HEPACAM, SIGLEC11, HNRNPUL2, NUDT16L1, H2BW1, IL6ST, SPACA6, MRPS28, KCNN1, METTL22, SEC62, ENO3, ZNG1A, SPATA22, PLA2G3, TMEM145, UQCRFS1, TTC39B, MKKS, ACYP1, SLC25A51, TUSC3, AAMDC,
GRAMD4, TUBB2B, MYO1F, H2AP, CT47B1, CACNG7, RPL18, SCAMP1, RBMS2, MAMSTR, RMI1, RPA2, FAM221A, SNURF, ZNG1F, QTGAL, EXOSC1, ABCA8, CLDN2, RSPO4, HPF1, EOLA1, SPRY2, ATP5PF, ZNF471,
GPR160, LYST, NDUFA11, KCNA7, ATPAF1, FANCD2OS, KRTAP10-11, CACNA1I, NANOS1, TTLL10, IL2RG, SANBR, EBF1, NPM3, RNF225, COMMD6, ERH, RCAN1, ARL8A, KRT6B, NDUFB10, RFESD, PTDSS2, IMMP2L, TEKT4,
TIMM10, TCFL5, DPPA2, APOBEC3F, LILRA6, HNRNPAB, ISM1, EMILIN3, TMEM8B, SOWAHD, IL12RB1, SF3B6, NDUFB8, BAZ2B, NMB, MAGEE1, RPL36, PIH1D2, SIGLEC1, SULT1A4, CENPQ, SMARCD1, HSD17B6, HSD17B14, DPY19L1,
PTRH2, H2AB1, PLEKHH1, H4C9, GLUD2, CDK20, MRPL55, ZBP1, ATP1B1, ZRSR2, TBL1Y, RNF181, SNRNP25, HNRNPA1L3, LSM3, GKAP1, PPDPF, CPXM1, CDC26, PTH2, CCDC178, GLUD1, CIAO2A, ZNF277, RPS29,
RBBP8NL, FRMPD3, GREM2, ANP32D, F8A2, MAP3K10, SALL1, NKX6-1, FGF12, PINLYP, DTNBP1, LYSMD1, NALF2, BHLHE22, TMEM147, PAN2, GOSR1, MTFR1, MPST, NDUFB1, CT47A5, PARP2, TATDN1, KGD4, FGF23,
BPIFB2, SF3B5, CDK14, MAP4K1, HOXC9, TTC32, SMIM13, ZC3H11A, ARMCX6, TCEANC, SIRPA, TCEA1, AVEN, NDUFS4, SLC66A3, GDPGP1, ARVCF, ORMDL1, ZNF284, MAP4K3, FKBP1A, H4C8, ESAM, RPS8, SIK1,
KLHL3, MLLT3, POLR2J3, GCNT1, TGFB1, LRRC37B, TSLIG1, MAPKAP1, HNF1A, CTAG1A, SELENOT, SOX18, CTRL, NCF4, ELOC, KLHL6, LAMTOR1, MCTS1, KPNA4, MRPS14, RABL3, IGFBP7, ROMO1, ACBD3, CEBPE,
KRTCAP2, KLHL27, SFT2D1, ITPA, SPATA6L, PPP1CC, SMIM11, SNRPD2, ASPDH, CCNE2, RAB4A, NFAM1, GSC2, CCL15, LMNTD1, MISFA, LENG1, SASH3, LANCL2, NT5M, POLE2, COXFA4, SOX3, RPAIN, GPC4,
ABCA1, EDDM13, SEM1, ETV3L, FOXD3, KHDC1, S100A16, SNRPE, DSE, FBXO9, LSM5, EFCAB5, FABP5P3, GJA1, NTAQ1, TRPC3, NAA30, RTL8A, ICAM4, TBX1, PDCD6, RASSF3, CD70, KATNA1, FNDC11,
GTF2A2, LRRC69, NDUFB2, CFAP68, RPL10L, DKKL1, FAM227A, ACR, TMEM191C, WFDC3, TMEM121B, TUBA3C, RPL30, DMC1, MAML3, SLIRP, IGLL5, TFF3, TMEM35B, H4C12, COL20A1, PMEPA1, ERN2, FKBP1C, MPP1,
DUSP15, KLK4, TUBA8, LGALS7B, B3GNT9, CEACAM5, H1-3, SSX5, IL17C, FAM47B, MPPED1, HPCA, DNAL4, BAHCC1, LRRN4, CGB7, YBX2, GSC, BCL6, PRELID3B, UCK2, MAPDA, RPS19, TOMM7, HTR2C,
PUSL1, F2RL3, RPL18A, CFAP20DC, B3GAT2, SSX3, SOAT2, CT47A2, RPL39L, CFP, UQCC5, NSA2, CHRNB2, DERL3, SERF1A, CLEC11A, SLC17A9, ASB12, AVPR2, TM2D3, RIMBP3C, AMY2A, CAPNS1, ECI1, H2AC8,
NSMCE3, PDXP, C1QTNF9, NTN5, RAB40A, PIERCE2, CT47A4, CRYBB1, PFN1, SPRED1, AR, CHRNA4, EIF2S3B, DCAF8L1, MED12, ITIH6, SPIB, EOLA2, PTS, BMP8A, ATP7A, EEF1AKMT1, RHCE, RPL37A, GABRA3,
COX6C, GRK4, SWT1, PMEL, KHDRBS3, FAM47C, PPY, RARS2, CRYBB2, RANBP2, CAMTA1, SPTLC3, GP6, PGAM1, LRFN3, ELOB, ZNF880, PAFAH1B3, MTLN, CACNG6, KCNQ2, SIGLEC6, PTTG3P, LGI4, SLC25A52,
AMY1A, ASAP2, PTPN3, EBPL, MRPL13, TMEM120A, S100A14, ZNF185, GPATCH11, WSB2, ZFP92, SMIM19, OPRM1, CENPV, OR4D1, HSPB6, SYN1, ADRA1D, CGB5, GBX1, LCTL, PAQR8, CD33, GDF5, COPRS,
DNAJC25, GTF2H5, OMA1, HSH2D, PARVG, SF3A2, ESD, RINL, DNASE1L1, AMH, EMD, KANTR, CDH7, PIN4, MAP3K1, CUEDC2, ANKRD45, PROB1, NKX2-4, LKAAEAR1, PNMA3, PPP3R1, CMTM7, EFCAB11, SEMA3E,
PPIL6, SYT5, FAM236D, NUDT5, GDF1, H4C6, MCTS2, RPS23, LYG2, LRRC74B, NKAIN4, RPL13A, TMA7, RTN4R, REEP3, MAMDC4, OPN1MW3, COX4I2, NMNAT3, COX7B, ARHGAP33, IFT27, WDR38, EVI5L, MRLN,
DUSP29, NDUFA3, TMEM239, FAM236A, SYNE4, CCDC73, CT47C1, POLR2L, POLR2H, NKPD1, RIMS2, TUBA1A, ACP4, NUDT1, MKRN2OS, MLC1, ATP5PO, DCAF12L2, SYN2, LGALS1, FAM81A, NDUFA2, NDUFC1, CGRRF1, CCDC122,
PNCK, APOBEC3D, RPL36AL, PLAC1, LRRC37A2, SLC27A3, FUT2BP, IRS4, S100A1, CTSZ, BOLA2, BCLAF3, ZNF628, NOBOX, PTRHD1, UFC1, FBXW10, NLGN3, SPINK2, TMEM74B, ATAD3B, RPL7, UQCRB, TAB3, CELA3A,
SAYSD1, NTNG1, UQCR11, S100A10, EIF5AL1, APLN, LOXL3, TEX28, PSME2, KRTAP10-9, AMY1C, PODNL1, DNAJC9, DNAJC15, TMEM256, ARHGEF38, RIT1, POLR2J, TSEN15, DMRTC1B, RORA, BIRC7, PFDN5, LRRC4B, LIM2,
TBL1X, DPPA5, SSX4, ASB14, FOXA2, PRAM1, TEX30, PCYT1B, TNFSF13B, GGTLC2, TZMP1, STAM2, COX4I1, ITLN2, COL4A6, MISP3, CD99L2, LAMTOR3, RIMBP3, ZNF593OS, RPL22L1, GPR180, OVOL3, FAM246A, PSG6,
AKAP17BP, TGFB2, SCIMP, PIEZO1, NDUFS8, CISD1, SATL1, ATAD3A, CDIN1, KLK14, ESX1, TIMM8A, CEACAM6, CSNK2A3, GGTLC1, CEACAM1, DGKG, CYP2D7, H2AZ2, CZIB, CD209, ERCC8, ZIC5, CRYBA4, TXNL4A,
APRT, RPL21, ZNF221, BOLA2B, CA4, NHSL2, FYN, MGST1, GPR50, ARMC10, CPEB3, DCPH1, DEFB124, ATP5F1E, OCSTAMP, CDC42EP5, SLITRK2, NDUFA1, FRY, SNRPG, ALG1, MT2A, TMBIM4, TMEM126A, HDAC10,
SULT1A2, GFI1, PSMB3, H2AB3, SLC2A4, KLK12, UBASH3A, CRLF2, RDH14, WBP2NL, RPL5, TRIM7, ZNF595, NCBP1, EIF3K, CELF5, GYPC, VPREB1, IL3RA, RPL26L1, DPM3, SFRP1, CERK, ARMCX4, CRYBB3,
MAGEB6B, ZNRD2, CLDN11, ABRAXAS1, FAM229B, MRPL15, USP27X, DYNLL1, SSX2, POLR1F, TCEAL5, PCDH10, SETD6, CLDN14, MAP2K6, SPAG17, PABPC1, RAB33A, CARMIL1, SHANK1, RWDD3, ARL10, PCSK2, KRTAP10-2, REC8,
ZNF280D, PSMB10, RAB14, PECR, GMPR2, FAM209B, NEURL4, NOPCHAP1, GRAP, LYSET, UMODL1, RIMBP3B, ZNF48, CEACAM19, SLC35A1, ZCWPW2, HES1, MRPL36, CXCR3, SNRNP70, KCNC3, FOLR2, GLRX2, INKA1, TMEM44,
TXN, SLC25A53, ABCG1, CHCHD10, CT47A11, FMC1, COX7A2P2, KCNJ4, CCDC175, CCT8, TYW3, NUDT6, SPINK5, APOC4, FMC1-LUC7L2, TRMO, SWSAP1, SMIM10L1, PTGR3, FANCB, RAB40AL, ANKRD60, LIN37, MDP1, SMIM10L2B,
ABCC2, GFI1B, FAM78B, PRRT2, SCRT2, ARL14EP, RPS6KA3, RHD, SAT1, MT3, UPK3A, IGF2, TMEM160, SEPTIN6, PGLYRP2, PTBP2, PDCL2, TMEM54, DCAF8L2, PRPF19, DGKH, FHL1, KRT6C, MEX3C, LYPLAL1,
H2BC13, ZNG1C, RIBC1, DAPK2, KLF1, ATP5F1EP2, CEACAM7, DLG4, RPL34, CATSPERZ, CLIC1, ZMAT5, FGF2, ZNF784, TESC, MBLAC1, SPTSSA, ATP5ME, PSMD7, DISP2, RPL28, GRIK5, TRMT6, TMA16, SCNN1A,
RTP2, FGGY, ANGPTL8, MRPS18A, SMAP1, IRF2BPL, ANKRD34A, FAM246B, ANO8, KASH5, APOBEC3H, FAM47A, SOX10, CTSH, LCP1, RBPMS, TOPBP1, SMIM20, CHST6, TENT2, SHISA7, ARMCX2, CNFN, CMC4, ZBTB7A,
PSMB6, SH2D7, SURF2, NOG, GTF2IRD2B, ZNF117, ZNF718, TLDC2, APOL2, DAAM2, MYB, IRGC, OR7C2, KCNJ15, TMEM106A, KRT6A, HMOX2, EEF1E1, RPS11, DIPK1A, NAA38, FAM236B, PSG4, PSG8, BGN,
H4C4, PHF5A, GZMM, SNAPIN, CYP2D6, NSUN6, CAMSAP3, NAA11, LHB, NDUFA12, ATG4D, KRTAP10-4, TUBB2A, FAM209A, AIFM3, CRYAA, HRH3, PGAM4, ETV1, H4C5, TIMM8B, LSM7, SPN, APOM, RPA3,
MAGOHB, MAZ, ATP5F1B, OTULIN, POLE4, FBXW10B, GAL3ST1, TMEM220, MYBPC2, SSC5D, CYB5R2, FGF22, KRTAP10-10, LRRK1, SHISA8, RNF5, SPEF1, TRIM72, SH3BGR, PPP1R27, C5AR1, IFT43, JAKMIP1, TSACC, MRPL52,
OPRL1, NDUFB3, ATP2B3, DNAJC19, CYTH4, SUSD1, GDA, COX6A1, NENF, ID4, ALG1L2, LAMP1, HYPK, THOC7, RUFY3, GPRIN1, RAB5IF, CC2D2B, ABCA5, CHURC1-FNTB, UQCRH, CITED1, PGRMC2, NTAN1, STXBP4,
GEMIN8, PTK6, TSPO, SGPP1, E2F5, SYVN1, RPL31, RAB18, SYPL1, PWWP4, ZC3H12D, NYX, TTLL9, ZBTB20, ARHGAP18, ZRSR2P1, MED26, MFNG, TMED6, CCM2L, SMIM10L2A, LSM6, THBS1, LILRB1, TPGS1,
ENY2, PCDHB6, MCMDC2, COX5B, LMTK3, MRPS18C, FAM86B2, COMMD3, PABPC3, HAS1, GSK3A, EIF5A, LILRB5, THUMPD2, COPS5, UBLCP1, NANOGP8, GDAP2, SYCE2, DMKN, COL6A3, CAMK2N2, RBFOX3, SLC30A9, PSG9,
NUP62CL, MED31, DYNLL2, AKR7A3, RENBP, RPS15A, MYOCOS, PNPLA5, SLC38A5, RAI2, RING1, CLDN9, MAGEB6, GATA1, ATP5MJ, PLA2G10, TMUB1, MED7, RAB40B, OST4, CEACAM16, NHLRC3, U2AF1L4, FMO1, MAPK11,
RASD2, STARD8, CKM, TFPI, PDGFB, SMIM8, PUS3, HCN2, MID1IP1, KMT5C, SLC1A2, RAB12, PPP2R3B, CORT, ATG10, LILRB2, ZNF726, H4C1, PSMD3, BPIFB3, TXNDC17, GDF9, PHPT1, H2AB2, TRPT1,
RASAL1, APIP, SCARF2, COX7C, OR10H1, TP53INP1, GATA5, IFT80, RHOT1, SLC9B1, TMEM60, PNRC1, SPATA25, WTAP, KCNE1, SULT1A3, FOXP3, PRELP, NR0B2, SDAD1, KCNG2, CLEC18B, TRIM50, RPS7, OLIG1,
FIS1, TSSK2, MSX1, CMC2, FOXO3, EXOSC8, KLC3, HENMT1, TGDS, SENP7, OAZ3, POP5, SPAG4, ZCCHC2, FKTN, RPL19, CD7, HORMAD2, P2RX6, GGT1, IFTAP, KRTAP10-3, LRP12, RIMOC1, NIFK,
PTGDR2, NEDD4L, TEX13B, WNT7B, TMEM191B, MYL11, GGTLC3, CT47A10, LSM8, PILRB, NAPSA, AP4S1, GPHA2, RAB27A, POU5F1, PRUNE2, PRRG3, HDDC3, KIN, EVA1C, GRAPL, UTF1, NDUFB4, NCAM2, SLC35G4,
H3C15, NIBAN3, TBCA, SUB1, SPAG16, RGN, B4GALT6, OXR1, IL2RB, HMGCR, KRTAP10-5, POLR2I, ERAS, NUCKS1, MAP3K15, KCNG1, AP1M2, COX7B2, ZNF385C, AASDH, NXF3, SLC35G6, RSBN1, GP1BB, LRRC37A,
SIGLECL1, INMT, MICOS13, CBARP, FTHL17, BAIAP2L2, TF, KIF24, H4C15, NRL, PLAUR, LHFPL3, SREK1IP1, ATP5MGL, LILRA4, SLC32A1, TCEAL8, BBS7, SIGLEC10, TAF5, CDNF, MAP1LC3B2, CBX7, UBE2T, KRTAP12-2,
PCBD2, ADCY6, CREBL2, MCHR1, COQ3, PCP2, ATAD3C, CD74, GRK3, NOP10, DNAJB2, DOCK11, FGF18, MOGS, TTC9B, RAG2, LRRC75B, SAMD10, RS1, COX8A, FOLR3, KIF4B, RTL8B, MYL9, OGFR,
RBIS, TNS2, PNMA6E, POMP, RBX1, CKS2, KRTCAP3, GALNT1, CGB2, PPP1R14A, UQCR10, RPEL1, C1QL4, PHOX2B, TRIR, FBXO27, GTF2H2C

Study: PMC9246109
